# parietal foramina

Organism: Rattus norvegicus
Source: Rat Genome Database disease ontology annotations
Evidence codes: ISO sequence orthology; ISS sequence or structural similarity

An inherited neural tube defect that is characterized by enlarged openings in the parietal bones of the skull, has material basis in mutation in the ALX4 gene or MSX2 gene.

Genes annotated directly (3):
- Alx4 (ALX homeobox 4): ISO from ClinVar; ISO from CTD PMID:11137991; ISS from MouseDO
- Msx2 (msh homeobox 2): ISO from ClinVar PMID:10742103; ISO from CTD PMID:11137991; ISS from MouseDO
- Set (Set nuclear proto-oncogene): ISO from ClinVar PMID:25741868

Identifier: DOID:0060285
Synonyms: Caitlin marks; Catlin marks; Cranium Bifidum, Hereditary; Cranium Bifidum Occultum; Enlarged Parietal Foramina; foramina parietalia permagna
Parent terms: is a neural tube defect; is a Encephalocele
Child terms with annotated genes: Parietal Foramina 1 (1); Parietal Foramina with Cleidocranial Dysplasia (1); Parietal Foramina 2 (1)
